Organism: Danio rerio
Source: Gene Ontology annotations
Aspect: molecular function
Evidence codes: IEA electronic annotation; ISS sequence or structural similarity

Genes annotated directly (2):
- setdb1a (SET domain bifurcated histone lysine methyltransferase 1a): enables, ISS; IEA
- setdb1b (SET domain bifurcated histone lysine methyltransferase 1b): enables, ISS; IEA

GO term: histone H3K9 monomethyltransferase activity
Catalysis of the reaction: L-lysyl9-[histone H3] + S-adenosyl-L-methionine = H+ + N6-methyl-L-lysyl9-[histone H3] + S-adenosyl-L-homocysteine. This reaction is the addition of a methyl group to the unmethylated lysine residue at position 9 of histone H3, producing histone H3K9me.
Identifier: GO:0140948
Synonyms: histone H3K9 monomethylase activity; histone lysine N-monomethyltransferase activity (H3-K9 specific)
Parent terms: is a histone H3K9 methyltransferase activity
